antenatal Bartter syndrome
Homo sapiens, GenCC gene-disease validity submissions

Identifier: MONDO:0100343

Genes (1):
- SLC12A1 (solute carrier family 12 member 1): definitive (autosomal recessive, ClinGen) PMID:8589530 PMID:8640224
